Transcription factor: ELF3 (E74 like ETS transcription factor 3)
Organism: Homo sapiens
Source: UniBind robust binding sites (part 1 of 6)
Method: ChIP-seq peaks with a well-placed motif match, within 1000 bases of a transcription start site; from most of the collection's experiments

Genes with a site, most supported first (16042):
AL645608.8, AURKAIP1, MRPL20, ATAD3B, CDK11B, FO704657.1, CDK11A, ENSG00000227775, FAAP20, MORN1, RER1, ARHGEF16, TPRG1L, AL513320.1, WRAP73, CEP104, DFFB, C1orf174, LINC01134, KCNAB2, RNF207, ENSG00000226944, PLEKHG5, ENSG00000237436, CAMTA1,
VAMP3, RERE, MIR34AHG, LNCTAM34A, SPSB1, PIK3CD-AS2, AL357140.4, LZIC, NMNAT1, AL357140.2, DFFA, SRM, DHRS3, AC254633.1, ENSG00000288927, PRDM2, TMEM51, TMEM51-AS1, DNAJC16, DDI2, FBLIM1, EPHA2, ENSG00000227959, CPLANE2, SZRD1,
NECAP2, BX284668.6, ENSG00000290122, RCC2, ENSG00000290096, ARHGEF10L, KLHDC7A, UBR4, EMC1-AS1, ENSG00000158747, MICOS10, MICOS10-DT, ENSG00000270136, TMCO4, MUL1, DDOST, SH2D5, AL663074.1, HP1BP3, EIF4G3, RAP1GAP, ENSG00000283234, LINC00339, LINC01635, ENSG00000289694,
CDC42, ENSG00000285752, E2F2, ID3, RPL11, LYPLA2, GALE, FUCA1, PNRC2, SRSF10, GRHL3, NIPAL3, RCAN3, MIR4425, SYF2, AL031432.4, RSRP1, AL031432.3, TMEM50A, PAQR7, SH3BGRL3, DHDDS, HMGN2, ENSG00000289452, PIGV,
SFN, GPN2, NUDC, WDTC1, ENSG00000224311, TMEM222, SYTL1, RPA2, EYA3, AL353622.2, MED18, PHACTR4, RCC1, SNHG3, TRNAU1AP, TAF12, ENSG00000229388, GMEB1, YTHDF2, ENSG00000289291, AL009181.1, Y_RNA, EPB41, SRSF4, MATN1-AS1,
SNRNP40, ZCCHC17, FABP3, SERINC2, TINAGL1, ENSG00000229167, SPOCD1, AL354919.1, TMEM39B, TXLNA, EIF3I, TMEM234, LCK, RBBP4, TSLIG1, S100PBP, YARS1, ZNF362, ZSCAN20, SMIM12, TMEM35B, ENSG00000284773, NCDN, KIAA0319L, CLSPN,
AGO4, ADPRS, TRAPPC3, STK40, GNL2, AL513220.1, YRDC, C1orf122, MTF1, INPP5B, SF3A3, MYCBP, RHBDL2, NDUFS5, MACF1, ENSG00000217897, CAP1, SMAP2, ZFP69, ZNF684, NFYC, ENSG00000272145, CITED4, FOXJ3, ZMYND12,
PPCS, CCDC30, PPIH, P3H1, C1orf50, ENSG00000283580, EBNA1BP2, CFAP57, MIR6733, AL139289.3, MED8, SZT2, KDM4A, ENSG00000284989, DPH2, CCDC24, LOC107984948, RNU5E-6P, TOE1, MUTYH, MMACHC, CCDC163, PRDX1, AKR1A1, TMEM69,
KLHL27, NSUN4, ENSG00000291138, MKNK1, MOB3C, EFCAB14, LINC00853, ENSG00000225506, ENSG00000290081, STIL, CMPK1, SPATA6, FAF1, CDKN2C, EPS15-AS1, KTI12, AL445685.1, ENSG00000285839, TXNDC12, ZFYVE9, CC2D1B, AL513218.2, ORC1, PRPF38A, ZYG11B,
SCP2, CPT2, MAGOH, MAGOH-DT, NDC1, YIPF1, TCEANC2, TMEM59, MIR4781, TTC4, PARS2, ENSG00000233203, USP24, MIR4422HG, OMA1, AL035411.3, ENSG00000237352, NFIA, TM2D1, PATJ, ENSG00000271200, ATG4C, LINC00466, ITGB3BP, EFCAB7,
PGM1, JAK1, ENSG00000288804, LEPR, LEPROT, DNAI4, MIER1, ENSG00000289394, SERBP1, ENSG00000238139, ZRANB2, ZRANB2-DT, LRRIQ3, FPGT, FPGT-TNNI3K, CRYZ, TYW3, RABGGTB, SNORD45C, USP33, MIGA1, RNA5SP21, PRKACB, RPF1, ENSG00000284882,
AC092807.3, CLCA4-AS1, SH3GLB1, LMO4, GTF2B, GBP2, LOC105378842, BTBD8, TMED5, CCDC18, DR1, ENSG00000223745, FNBP1L, ENSG00000224093, BCAR3, DNTTIP2, SLC44A3, SLC44A3-AS1, ALG14, RWDD3, RWDD3-DT, PTBP2, SNX7, ENSG00000280040, FRRS1,
AGL, SLC35A3, AC118553.1, ENSG00000283761, TRMT13, SASS6, DBT, ENSG00000230287, RTCA, ENSG00000224616, CDC14A, EXTL2, SLC30A7, RNPC3, RNPC3-DT, PRMT6, ENSG00000226822, SLC25A24, AL359258.2, ENSG00000280186, EEIG2, STXBP3, CLCC1, TAF13, TMEM167B,
TMEM167B-DT, CFAP276, SARS1, PSRC1, SORT1, PSMA5, GNAI3, ENSG00000290117, AMPD2, GSTM3, EPS8L3, AL450468.2, STRIP1, LOC105378895, KCNC4, RBM15, RBM15-AS1, LAMTOR5, LRIF1, AL360270.3, CEPT1, DRAM2, CHI3L2, WDR77, ATP5PB,
CTTNBP2NL, CAPZA1, LRIG2, LRIG2-DT, PHTF1, RSBN1, AL137856.1, DCLRE1B, AP4B1, HIPK1, HIPK1-AS1, OLFML3, BCAS2, VANGL1, SLC22A15, ATP1A1-AS1, AL136376.1, AL390066.1, PTGFRN, MAN1A2, WDR3, GDAP2, PHGDH, ZNF697, SEC22B,
POLR3C, RNF115, ENSG00000244619, PEX11B, GNRHR2, LIX1L-AS1, RBM8A, ENSG00000280778, AC243547.2, POLR3GL, ANKRD34A, TXNIP, RNVU1-21, MIR5087, SF3B4, MTMR11, VPS45, ENSG00000285184, MRPS21, RPRD2, TARS2, MCL1, LOC107985203, GOLPH3L, CTSS,
SETDB1, AL590133.1, MINDY1, CDC42SE1, MLLT11, LYSMD1, ENSG00000163156, VPS72, PSMD4, ZNF687, ZNF687-AS1, AL391069.1, PSMB4, TUFT1, AL365436.2, SNX27, THEM4, S100A10, ENSG00000238279, S100A6, S100A2, S100A16, S100A1, S100A13, GATAD2B,
LOC101928059, SLC39A1, RAB13, ENSG00000285641, RPS27, TPM3, UBAP2L, LTAP1, HAX1, IL6R, UBE2Q1, ADAR, PMVK, AL451085.1, PBXIP1, FLAD1, ADAM15, EFNA4, EFNA4-EFNA3, DPM3, TRIM46, KRTCAP2, THBS3-AS1, MIR92B, RUSC1,
RUSC1-AS1, MSTO1, DAP3, YY1AP1, GON4L, SYT11, LOC124904686, RIT1, KHDC4, RXFP4, ARHGEF2, LMNA, SLC25A44, TMEM79, SMG5, GLMP, IQGAP3, NAXE, GPATCH4, BCAN-AS2, METTL25B, ISG20L2, MRPL24, ETV3, TAGLN2,
PIGM, KCNJ10, DCAF8, COPA, NCSTN, ITLN2, F11R, USF1, ENSG00000289121, PFDN2, NIT1, UFC1, NDUFS2, AL592295.4, AL592295.5, FCGR2A, DUSP12, UHMK1, NUF2, RGS5, LOC127814295, TMCO1, ENSG00000224358, POGK, POU2F1,
ENSG00000272205, CREG1, TIPRL, ATP1B1, BLZF1, NME7, SLC19A2, Z99572.1, F5, SELL, FIRRM, METTL18, SCYL3, GORAB, GORAB-AS1, FMO4, PRRC2C, PIGC, SUCO, KLHL20, DARS2, CENPL, RC3H1, RC3H1-DT, RABGAP1L-AS1,
CACYBP, LOC105371622, COP1, ENSG00000236021, ENSG00000120341, CRYZL2P, C1orf220, ENSG00000273062, ANGPTL1, TOR3A, ABL2, AXDND1, TOR1AIP1, AL353708.3, QSOX1, STX6, MR1, RNASEL, LINC01686, DHX9, ENSG00000287808, SMG7, SMG7-AS1, RGL1, ARPC5,
APOBEC4, EDEM3, SWT1, TRMT1L, IVNS1ABP, ENSG00000273004, GS1-204I12.4, TPR, ODR4, DENND1B, ZNF281, KIF14, DDX59, DDX59-AS1, CAMSAP2, INAVA, CSRP1, CSRP1-AS1, TIMM17A, RNPEP, ELF3, ENSG00000234678, AL691482.3, ARL8A, RABIF,
ATP2B4, ZC3H11A, ZBED6, SNRPE, ENSG00000226330, PPP1R15B, ENSG00000288934, MDM4, TMCC2, LEMD1, CDK18, ELK4, ENSG00000285417, RHEX, IKBKE, RASSF5, DYRK3, DYRK3-AS1, FCMR, C1orf116, C4BPA, CD46, ENSG00000203709, C1orf74, UTP25,
HHAT, LOC124904503, LINC00467, ENSG00000287033, ENSG00000288738, LPGAT1, LPGAT1-AS1, DTL, INTS7, LINC02608, PACC1, ATF3, ENSG00000237980, NSL1, TATDN3, PROX1, PROX1-AS1, SMYD2, PTPN14, CENPF, KCTD3, RAB3GAP2, DUSP10, ENSG00000228437, TAF1A,
TAF1A-AS1, MIA3, BROX, AIDA, RN7SKP49, FBXO28, NVL, LOC102723834, EPHX1, SDE2, ENSG00000289341, H3-3A, ENSG00000270598, ACBD3, ENSG00000275406, LOC124904530, ZNF678, TRIM11, AL139288.1, COG2, AGT, GNPAT, FSAF1, SPRTN, EXOC8,
EGLN1, TSNAX, TSNAX-DT, TSNAX-DISC1, ENSG00000287856, DISC1, SIPA1L2, COA6, COA6-AS1, ENSG00000289057, LINC01132, LINC02961, ENSG00000289377, ENSG00000258082, RBM34, ENSG00000289114, ARID4B, GGPS1, TBCE, LOC124904559, B3GALNT2, ENSG00000229291, LGALS8, LGALS8-AS1, HEATR1,
MTR, KMO, MAP1LC3C, ENSG00000289439, COX20, BX323046.2, ENSG00000230813, TFB2M, CNST, ZNF695, ZNF670-ZNF695, ZNF670, ZNF669, ZNF496-DT, ENSG00000289728, ZNF672, ZNF692, DIP2C-AS1, LARP4B, GTPBP4, AL359878.1, WDR37, ENSG00000229672, AL513303.1, ENSG00000287023,
AKR1C4, AL355303.1, NET1, ENSG00000242147, GDI2, AL596094.1, PFKFB3, KIN, ATP5F1C, USP6NL-AS1, UPF2, DHTKD1, CDC123, NUDT5, OPTN, ENSG00000289266, PHYH, SEPHS1, ENSG00000289585, PRPF18, FAM107B, CDNF, MEIG1, RPP38, RPP38-DT,
MINDY3, PTER, RSU1, LOC105376435, NSUN6, ARL5B, MLLT10, AL358780.1, COMMD3, COMMD3-BMI1, AL158211.3, KIAA1217, ENKUR, PDSS1, SELENOOLP, ENSG00000279212, MASTL, YME1L1, ACBD5, AL160291.1, WAC, ENSG00000254635, SVIL-AS1, LOC105376473, MTPAP,
MAP3K8, ENSG00000289874, AL590068.1, LOC105376479, ZEB1-AS1, ENSG00000237797, ENSG00000289412, ARHGAP12, ENSG00000217094, EPC1, ITGB1, ITGB1-DT, NRP1, ENSG00000288987, PARD3, ENSG00000226386, CREM, AL392046.1, ZNF25, ZNF25-DT, ZNF33A, ZNF33B, LOC105378268, BMS1, HNRNPF,
ZNF487, ZNF485, CAP1P2, ZNF22-AS1, ZNF22, ERCC6, ENSG00000226200, ASAH2B, AL589794.2, LOC105378305, CISD1, UBE2D1, BICC1, CCDC6, CDK1, EGR2, NRBF2, AL133551.1, CCAR1, DDX50, DDX21, KIFBP, VPS26A, HKDC1, FAM241B,
ENSG00000235645, AIFM2, TYSND1, LRRC20, EIF4EBP2, PALD1, DNAJB12, MCU, NUDT13, CFAP70, USP54, SEC24C, LOC124902453, POFUT4, ENSG00000279689, DUSP13B, SAMD8, VDAC2, COMTD1, ZNF503, ZNF503-AS2, AC010997.3, RPS24, ENSG00000235924, ANXA11,
PRXL2A, GHITM, CCSER2, MINPP1, MIR4678, ENSG00000286445, STAMBPL1, LIPA, IFIT2, LOC124902477, IFIT3, IFIT1, HTR7, RPP30, ANKRD1, PCGF5, HECTD2, CPEB3, MARCHF5, IDE, KIF11, MYOF, CEP55, FFAR4, FRA10AC1,
NOC3L, HELLS, SORBS1, TCTN3, ENTPD1-AS1, ZNF518A, AC021037.1, TLL2, TM9SF3, ARHGAP19, ARHGAP19-SLIT1, RRP12, AL355490.2, ANKRD2, HOGA1, ENSG00000249967, AVPI1, PYROXD2, HPS1, HPS1-AS1, ENSG00000289758, CNNM1, SLC25A28, ENTPD7, AL133353.1,
COX15, CUTC, ENSG00000285932, DNMBP, DNMBP-AS1, CHUK, ENSG00000227492, CWF19L1, BLOC1S2, ENSG00000289301, OLMALINC, SFXN3, KAZALD1-DT, ENSG00000288844, BTRC, POLL, DPCD, FBXW4, AC010789.2, NPM3, ARMH3, HPS6, GBF1, NFKB2, ENSG00000166272,
BORCS7, ENSG00000270316, AL358790.1, NT5C2, TAF5, PDCD11, ATP5MK, SFR1, GSTO1, CFAP58, CFAP58-DT, MXI1, SMNDC1, SHOC2, BBIP1, ADRA2A, ACSL5, TCF7L2, CASP7, TRUB1, SHTN1, AC023283.1, RAB11FIP2, CASC2, FAM204A,
LINC00867, SFXN4, TIAL1, WDR11, WDR11-DT, ATE1, ENSG00000226864, NSMCE4A, TACC2, PLEKHA1, FAM24B, C10orf88B, PSTK, LHPP, FAM53B, EDRF1-DT, BCCIP, UROS, Metazoa_SRP, DOCK1, PTPRE, MGMT, C10orf143, STK32C, LRRC27,
AL592071.1, MTG1, CYP2E1, BET1L, RIC8A, SIRT3, PSMD13, ENSG00000289568, IFITM2, ENSG00000288681, IFITM3, AC136475.5, SIGIRR, ANO9, RPLP2, CRACR2B, TSPAN4, TOLLIP, TOLLIP-DT, CTSD, TSSC4, ZNF195, NUP98, PGAP2, TRIM21,
ENSG00000291144, ARFIP2, TIMM10B, ENSG00000283977, RRP8, ILK, AC091564.2, TAF10, PPFIBP2, AC107884.2, EIF3F, TRIM66, RPL27A, DENND2B, AKIP1, TMEM9B, ENSG00000254860, TMEM41B, IPO7, WEE1, SWAP70, LINC02709, SBF2, ADM, AMPD3,
CTR9, ZBED5, ZBED5-AS1, LOC124902629, ENSG00000289919, MIR6124, BTBD10, AC021269.3, SERGEF, HPS5, GTF2H1, TSG101, ENSG00000289499, UEVLD, SPTY2D1, E2F8, NAV2, FANCF, SVIP, AC006299.1, LIN7C, BDNF-AS, PAX6, PRRG4, TRIM44,
RAG1, TRAF6, ENSG00000280331, TTC17, AC087276.2, HSD17B12, ALKBH3, ENSG00000246250, ACCS, SLC35C1, PEX16, PHF21A, ENSG00000255007, AMBRA1, ATG13, HARBI1, ZNF408, ARHGAP1, F2, DDB2, MADD, MIR4487, SLC39A13, PSMC3, KBTBD4,
NDUFS3, AGBL2, FNBP4, NUP160, MIR3161, SLC43A1, TIMM10, CLP1, ZDHHC5, MED19, TMX2, TMX2-CTNND1, SELENOH, ENSG00000254732, CTNND1, LPXN, ZFP91, ENSG00000255073, GLYATL1-AS1, FAM111A, FAM111A-DT, LOC100422399, DTX4, LINC02739, ENSG00000255139,
OSBP, PATL1, AP000640.1, PRPF19, ENSG00000257052, TMEM109, TMEM109-DT, TKFC, DDB1, TMEM138, CYB561A3, TMEM216, CPSF7, SDHAF2, ENSG00000256591, TMEM258, FEN1, MIR611, FADS2, FADS1, BEST1, FTH1, ENSG00000279491, INCENP, AP002793.1,
TUT1, ENSG00000255508, ROM1, EML3, INTS5, LBHD1, UQCC3, UBXN1, BSCL2, HNRNPUL2-BSCL2, TTC9C, HNRNPUL2, POLR2G, TMEM179B, AP001160.3, WDR74, CHRM1-AS1, RTN3, MARK2, COX8A, ENSG00000256100, OTUB1, STIP1, ENSG00000288852, ENSG00000289486,
TRPT1, NUDT22, FKBP2, LOC114841035, PPP1R14B, PPP1R14B-AS1, BAD, GPR137, ESRRA, PRDX5, TRMT112, MEN1, MIR192, MIR194-2, MIR194-2HG, ATG2A, BATF2, SNX15, CDCA5, ZFPL1, VPS51, MRPL49, FAU, SYVN1, POLA2,
ENSG00000285816, AP000944.6, CDC42EP2, TIGD3, ENSG00000289231, SLC25A45, NEAT1, ENSG00000278144, ENSG00000278050, FAUP4, ENSG00000289883, MALAT1, AP000769.2, ENSG00000290026, MAP3K11, CFL1, MUS81, EFEMP2, FIBP, FOSL1, BANF1, EIF1AD, SF3B2, PACS1, AP006287.2,
AP001107.3, RIN1, BRMS1, SLC29A2, DPP3, ENSG00000255517, SPTBN2, RCE1, LRFN4, PC, SYT12, RHOD, KDM2A, SSH3, AP001885.2, POLD4, PITPNM1, NUDT8, CHKA, ENSG00000255236, C11orf24, LOC105369363, IGHMBP2, MRPL21, ENSG00000260877,
LTO1, FADD, CTTN, ENSG00000246889, NADSYN1, RNF121, XNDC1N, XNDC1N-ZNF705EP-ALG1L9P, NUMA1, LRRC51, LRTOMT, LAMTOR1, ANAPC15, INPPL1, ARAP1, STARD10, FCHSD2, PAAF1, COA4, UCP2, AP003717.4, C2CD3, PPME1, POLD3, RNF169,
NEU3, ARRB1, RPS3, SNORD15A, SERPINH1, ENSG00000255507, UVRAG, THAP12, GVQW3, AP003119.1, TSKU, TSKU-AS1, ACER3, PAK1, AQP11, CLNS1A, INTS4, KCTD14, LOC124902723, NDUFC2, NDUFC2-KCTD14, PCF11, ANKRD42, DLG2, TMEM126B,
TMEM126A, CREBZF, PICALM, ENSG00000254699, EED, ENSG00000288809, HIKESHI, CTSC, LOC101929174, CHORDC1, ENSG00000280367, SMCO4, TAF1D, BKGD, ENSG00000284057, MED17, MRE11, ANKRD49, C11orf97, FUT4, CWC15, KDM4D, FAM76B, CEP57, MTMR2,
CCDC82, JRKL, ARHGAP42, CEP126, RNU6-952P, BIRC3, BIRC2, ENSG00000288833, TMEM123, LOC102723838, ENSG00000281655, DCUN1D5, PDGFD, CASP4, MSANTD4, CWF19L2, ACAT1, AP002433.1, NPAT, ATM, C11orf65, ENSG00000287245, ZC3H12C, FDX1, C11orf52,
PIH1D2, NKAPD1, TIMM8B, SDHD, ENSG00000255292, PTS, ZW10, RBM7, C11orf71, ENSG00000255663, BUD13, BUD13-DT, PAFAH1B2, ENSG00000254678, CEP164, AP000892.1, AP000757.2, FXYD2, MPZL2, ENSG00000280032, UBE4A, ATP5MG, AP001267.1, ENSG00000285827, ARCN1,
PHLDB1, RPS25, TRAPPC4, ENSG00000283704, DPAGT1, HINFP, DRC12, NECTIN1, LOC124902771, MIR100HG, UBASH3B, HSPA8, AP000926.2, ZNF202, ENSG00000290080, VWA5A, FYRD1, ENSG00000255045, ROBO3, CCDC15, CCDC15-DT, TMEM218, ENSG00000289631, STT3A, ENSG00000149557,
HYLS1, FOXRED1, SRPRA, ST3GAL4, GSEC, APLP2, ENSG00000279711, KDM5A, CCDC77, NINJ2, RAD52, FBXL14, ENSG00000289832, PARP11, TIGAR, CD9, SCNN1A, LTBR, TAPBPL, CD27-AS1, VAMP1, NCAPD2, MRPL51, ENSG00000269968, NOP2,
ING4, AC125494.1, ZNF384, ENSG00000289303, COPS7A, AC125494.3, ENSG00000288814, LRRC23, ENSG00000111671, RPL13P5, C12orf57, RNU7-1, U47924.2, PTPN6, U47924.1, EMG1, PHB2, ENSG00000290146, C1RL, C1RL-AS1, APOBEC1, M6PR, GABARAPL1, MAGOHB, STYK1,
LINC02366, ETV6, MANSC1, BORCS5, LOH12CR2, CDKN1B, DDX47, GPRC5D-AS1, RNU6-491P, ENSG00000244573, ATF7IP, ENSG00000290040, H4C16, EPS8, AC073651.1, DERA, PLEKHA5, PYROXD1, RECQL, GOLT1B, SOX5, DNAI7, ETFRF1, ITPR2, TM7SF3,
MED21, STK38L, MRPS35, ENSG00000256377, CCDC91, AC022364.1, ERGIC2, IPO8, AC012673.1, CAPRIN2, LINC00941, AC010198.1, DENND5B, ENSG00000276058, YARS2, AC087588.3, PKP2, ALG10B, CPNE8, GXYLT1, PUS7L, IRAK4, TWF1, PLEKHA8P1, ANO6,
ENSG00000273015, SLC38A2, AMIGO2, PCED1B, RPAP3, ENSG00000257433, RAPGEF3, SLC48A1, AC004466.2, SENP1, PFKM, ASB8, KANSL2, CCNT1, CACNB3, DDX23, ARF3, ENSG00000272822, PRKAG1, KMT2D, RHEBL1, LMBR1L, TUBA1B, ENSG00000258017, TUBA1C,
ENSG00000258101, TROAP, DNAJC22, MCRS1, TMBIM6, NCKAP5L, BCDIN3D-AS1, BCDIN3D, RACGAP1, SMARCD1, CERS5, LARP4, DIP2B, TMT1A, ENSG00000289695, TFCP2, POU6F1, DAZAP2, SMAGP, NR4A1, ENSG00000241146, KRT8, KRT18, SOAT2, SLC61A1,
PFDN5, ENSG00000288663, MYG1, MYG1-AS1, AAAS, PRR13, ENSG00000257379, MAP3K12, CISTR, SMUG1, CBX5, HNRNPA1, ENSG00000289154, TMT1B, BLOC1S1, ENSG00000258311, GDF11, ORMDL2, SARNP, DNAJC14, TMEM198B, PYM1, CDK2, PMEL, SUOX,
RPS26, AC034102.3, PA2G4, ZC3H10, MYL6B, MYL6, MYL6B-AS1, SMARCC2, AC073896.4, RNF41, NABP2, COQ10A, PAN2, TIMELESS, GLS2, ENSG00000285528, ATP5F1B, NACA, HSD17B6, AC026120.3, NEMP1, STAT6, SHMT2, AC137834.2, R3HDM2,
R3HDM2-DT, ARHGAP9, MARS1, DDIT3, LOC128125814, DCTN2, PIP4K2C, TSPAN31, METTL1, EEF1AKMT3, ENSG00000257921, CTDSP2, LRIG3-DT, MIRLET7I, LINC01465, MIRLET7IHG, AC048341.2, KICS2, ENSG00000243024, XPOT, TBK1, AC135279.4, RASSF3, RASSF3-AS1, GNS,
TBC1D30, ENSG00000288591, HMGA2-AS1, LLPH, LLPH-DT, TMBIM4, ENSG00000228144, HELB, CAND1, NTAN1P3, LINC02420, SAXO6, RAP1B, NUP107, LOC100507250, LYZ, CCT2, MIR3913-1, MIR3913-2, BEST3, RAB3IP, LOC124902964, ZFC3H1, THAP2, TBC1D15,
ATXN7L3B, AC025257.1, GLIPR1, KRR1, PHLDA1, ENSG00000257839, NAP1L1, OSBPL8, ENSG00000257526, ENSG00000257894, PPP1R12A, PPP1R12A-AS1, ACSS3, RLIG1, DUSP6, AC010201.1, LINC01619, ENSG00000245904, BTG1, PLEKHG7, ENSG00000257512, MRPL42, SOCS2, CRADD, CEP83,
CEP83-DT, METAP2, PGAM1P5, CCDC38, HAL, ENSG00000257878, ELK3, NEDD1, LINC02453, TMPO, TMPO-AS1, ACTR6, SCYL2, DEPDC4, NUP37, PARPBP, PAH, HSP90B1, TTC41P, MIR3652, UQCC6, TDG, ENSG00000288744, ALDH1L2, WASHC4,
APPL2, AC078874.1, TCP11L2, POLR3B, RIC8B, ENSG00000257545, ABTB3, PWP1, FICD, LINC01498, SART3, ENSG00000257221, CORO1C, SSH1, SVOP, ENSG00000279630, KCTD10, UBE3B, TCHP, GIT2, C12orf76, ARPC3, VPS29, RAD9B, ENSG00000278993,
BRAP, ACAD10, ERP29, TMEM116, TRAFD1, RPL6, PTPN11, OAS1, OAS3, OAS2, PLBD2, SDSL, TBX3, SPRING1, RNFT2, FBXW8, RFC5, VSIG10, TAOK3, PRKAB1-AS1, PRKAB1, GCN1, RPLP0, PXN-AS1, COX6A1,
ENSG00000111780, SRSF9, RNF10, LOC128071547, CABP1, MLEC, OASL2P, P2RX7, KDM2B, ENSG00000256742, ENSG00000286586, TMEM120B, RHOF, AC084018.1, SETD1B, LINC01089, PSMD9, ENSG00000256950, AC069503.4, LINC02985, DIABLO, VPS33A, ENSG00000256861, ENSG00000289831, RSRC2,
KNTC1, HCAR1, CCDC62, HIP1R, ABCB9, OGFOD2, ENSG00000256028, ARL6IP4, SBNO1-AS1, SBNO1, MIR8072, KMT5A, SNRNP35, DDX55, GTF2H3, EIF2B1, ZNF664, ENSG00000274874, LOC105370047, DHX37, BRI3BP, LINC00939, LINC02826, ENSG00000279650, SFSWAP,
EP400P1, FBRSL1, AC131212.1, PGAM5, ANKLE2, GOLGA3, CHFR, ENSG00000236617, ZNF605, LOC124903064, ZNF26, ZNF84, ZNF84-DT, ZNF140, ZNF268, TPTE2-AS1, MPHOSPH8, GJB2, CRYL1, SAP18, LOC124900339, MICU2, MIPEP, PCOTH, CPAP,
MTMR6, RPL21, ENSG00000234772, ENSG00000275294, MTIF3, ENSG00000289827, LNX2, ENSG00000186184, PAN3, POMP, ENSG00000289569, HSPH1, BRCA2, ZAR1L, AL139383.1, UFM1, LINC00571, PROSER1, NHLRC3, MRPS31, SUGT1P3, MTRF1, DGKH, AKAP11, CCDC122,
LACC1, TPT1, ENSG00000170919, COG3, RUBCNL, SUCLA2, NUDT15, MED4, RB1, RB1-DT, LPAR6, FNDC3A, SETDB2, KPNA3, AL136301.1, WDFY2, NEK5, LOC101929657, VPS36, SUGT1, SUGT1-DT, DIAPH3, TDRD3, PCDH9, BORA,
MZT1, DIS3, PIBF1, CLN5, ENSG00000283208, MYCBP2, LOC127898562, NDFIP2, NDFIP2-AS1, ENSG00000289878, UBAC2, UBAC2-AS1, TM9SF2, ENSG00000280734, ENSG00000203441, TPP2, ERCC5, ING1, ENSG00000290808, AL139384.2, LAMP1, ADPRHL1, ENSG00000238344, CCNB1IP1, EGILA,
METTL17, NDRG2, AL161668.4, MIR6717, ZNF219, HNRNPC, SUPT16H, LOC107984643, CHD8, TOX4, RAB2B, METTL3, SALL2, TRAV9-2, DAD1, OXA1L, OXA1L-DT, MRPL52, LRP10, HAUS4, MIR4707, AJUBA, PSMB5, ACIN1, BCL2L2,
BCL2L2-PABPN1, NGDN, THTPA, AP1G2, DCAF11, RNF31, PSME2, ENSG00000259529, TM9SF1, ENSG00000288820, GMPR2, NEDD8, NEDD8-MDP1, TINF2, ENSG00000289979, KHNYN, CBLN3, SDR39U1, ENSG00000258744, G2E3, AP4S1, STRN3, HECTD1, ENSG00000258474, AL352984.1,
EAPP, RPL23AP8, BAZ1A-AS1, BAZ1A, SRP54, ENSG00000258704, PPP2R3C, PRORP, ENSG00000258790, PSMA6, BRMS1L, AL162311.3, NKX2-1, ENSG00000257520, SEC23A, SEC23A-AS1, TRAPPC6B, FBXO33, LOC105370460, KLHL28, TOGARAM1, FKBP3, FANCM, MIS18BP1, RPS29,
LRR1, RPL36AL, MGAT2, NEMF, ENSG00000282885, ARF6, ENSG00000214900, ENSG00000289531, DMAC2L, TMX1, ENSG00000258537, RTRAF, TXNDC16, GPR137C, AL365295.1, LINC02331, BMP4, LOC124903317, GMFB, SAMD4A, GCH1, SOCS4, WDHD1, MAPK1IP1L, LGALS3,
FBXO34, FBXO34-AS1, ENSG00000258469, TMEM260, AP5M1, EXOC5, NAA30, CCDC198, PSMA3, TOMM20L, ENSG00000258658, TIMM9, KIAA0586, DAAM1, JKAMP, L3HYPDH, TRMT5, SLC38A6, PRKCH, RHOJ, PPP2R5E, ENSG00000261242, ESR2, AL161756.1, ZBTB25,
ZBTB1, PLEKHG3, SPTB, CHURC1-FNTB, CHURC1, GPX2, GPHN, PALS1, TMEM229B, PLEKHH1, PIGH, ZFYVE26, ENSG00000258623, LOC107984709, ZFP36L1, ACTN1, SLC39A9, ERH, SRSF5, ENSG00000259033, COX16, ADAM21, SYNJ2BP, SYNJ2BP-COX16, MAP3K9,
MAP3K9-DT, SIPA1L1, LOC124903342, DCAF4, ZFYVE1, RBM25, ENSG00000258813, PSEN1, RIOX1, AC006146.1, LINC02274, PTGR2, ENSG00000258653, ZNF410, COQ6, FAM161B, ENTPD5, BBOF1, ABCD4, FCF1, AREL1, EIF2B2, ACYP1, NEK9, AL049780.2,
IFT43, GPATCH2L, AC016526.4, ENSG00000288762, LINC02288, TMED8, SAMD15, AHSA1, VIPAS39, SPTLC2, ALKBH1, SLIRP, SNW1, SLIRP-OT1, ADCK1, CEP128, ENSG00000284959, AL136040.2, GTF2A1, GTF2A1-AS1, SEL1L, AL049775.3, TTC8, ENSG00000283627, TDP1,
EFCAB11, PSMC1, CALM1, TTC7B-AS1, PPP4R3A, CPSF2, NDUFB1, SERPINA5, AL049839.3, LINC02292, SNHG10, GLRX5, BDKRB2, ENSG00000258691, AK7, ENSG00000259059, PAPOLA, ENSG00000260806, WARS1, WDR25, LINC00523, ENSG00000275161, ENSG00000258404, LINC00239, ENSG00000289049,
HSP90AA1, MOK, AMN, EXOC3L4, TNFAIP2, ENSG00000289917, ENSG00000259717, EIF5, ENSG00000291313, MARK3, ATP5MJ, LINC02280, ENSG00000279140, CEP170B, BRF1, TEDC1, IGHVIII-82, GABRB3, FMN1, EMC7, PGBD4, SLC12A6, NOP10, NUTM1, LPCAT4,
AQR, DPH6, DPH6-DT, CDIN1, MEIS2, LINC01852, SPRED1, THBS1, FSIP1, LOC105370941, SRP14, SRP14-DT, KNSTRN, BAHD1, CHST14, CCDC32, RAD51, RAD51-AS1, SPINT1, SPINT1-AS1, VPS18, DLL4, INO80, EXD1, CHP1,
ITPKA, MGA, MIR4310, EHD4, PLA2G4E-AS1, PLA2G4F, VPS39, ENSG00000261002, TMEM87A, GANC, ZNF106, SNAP23, UBR1, TMEM62, CCNDBP1, AC068724.1, LOC124903478, MAPDA, LCMT2, TUBGCP4, ZSCAN29, SERINC4, HYPK, MFAP1, WDR76,
CTDSPL2, ENSG00000259595, EIF3J-DT, EIF3J, SPG11, SHF, SLC28A2-AS1, AC051619.11, ENSG00000259354, SLC30A4, ENSG00000179362, BLOC1S6, ENSG00000260170, SQOR, SLC12A1, CTXN2, ENSG00000259235, SECISBP2L, GALK2, COPS2, ENSG00000259467, SLC27A2, USP8, ENSG00000273674, DMXL2,
RNU6-90P, MAPK6, LEO1, AC023906.3, ENSG00000259709, ARPP19, ATOSA, ENSG00000287500, RSL24D1, PIGB, PIGBOS1, NEDD4, LINC03065, AC025271.3, POLR2M, LIPC, AC018904.2, MINDY2, MINDY2-DT, CCNB2, MIR2116, GTF2A2, BNIP2, ENSG00000259238, ENSG00000240163,
ENSG00000273721, ICE2, RORA-AS1, TPM1, ENSG00000259498, LACTB, RPS27L, CIAO2A, SNX1, CSNK1G1, TRIP4, ZNF609, PDCD7, CLPX, RNU5B-1, DPP8, RAB11A, SNAPC5, MIR4512, SMAD6, SMAD3, AAGAB, IQCH, MAP2K5, MAP2K5-DT,
RNU6-1, CALML4, CLN6, ENSG00000289998, ENSG00000259265, EWSAT1, KIF23, KIF23-AS1, ENSG00000245750, AC026583.1, LRRC49, LARP6, THAP10, ENSG00000260173, PKM, HEXA, HEXA-AS1, ENSG00000260729, BBS4, HIGD2B, ADPGK, ADPGK-AS1, STOML1, AC090826.2, UBL7,
UBL7-DT, ARID3B, CLK3, AC100835.1, EDC3, CSK, PPCDC, PRMT2IP, NEIL1, ENSG00000275645, MAN2C1, ENSG00000260274, SIN3A, AC105137.2, SNUPN, SNX33, IMP3, LOC101929408, FBXO22, ETFA, PEAK1, CIB2, IDH3A, SKIC8, AC090607.5,
IREB2, PSMA4, CHRNA5, MORF4L1, MTHFS, ST20-MTHFS, ENSG00000288604, ZFAND6, FAH, ENSG00000277782, AP3B2, SNHG21, AC105339.6, RAMAC, WDR73, NMB, SEC11A, ENSG00000291212, DET1, ENSG00000173867, ABHD2, AC013565.3, RNU7-195P, KIF7, AP3S2,
RN7SL346P, SEMA4B, GDPGP1, CIB1, ENSG00000284626, NGRN, ENSG00000275674, ZNF774, IQGAP1, BLM, CRTC3-AS1, MAN2A2, UNC45A, RCCD1, ENSG00000258384, VPS33B, VPS33B-DT, ENSG00000284946, AC068831.6, CHD2, MIR3175, AC012409.1, NR2F2, NR2F2-AS1, MIR1469,
ARRDC4, LUNAR1, TTC23, LRRC28, MEF2A, LINS1, ASB7, SNRPA1, SNRPA1-DT, TM2D3, ENSG00000289028, POLR3K, SNRNP25, MPG, FAM234A, ENSG00000286901, MRPL28, PGAP6, RPL23AP5, RAB40C, STUB1, WDR24, Z92544.2, METRN, CIAO3,
SSTR5, SSTR5-AS1, UNKL, UQCC4, TELO2, ENSG00000278987, MRPS34, MSRB1, TBL3, ENSG00000277602, NHERF2, NTHL1, TSC2, RAB26, ECI1, RNPS1, ENSG00000260778, CCNF, ENSG00000279520, ENSG00000215154, LOC652276, ENSG00000260565, KCTD5, ENSG00000279901, PRSS27,
ZG16B, PAQR4, AC004233.3, HCFC1R1, BICDL2, LOC124900372, ZNF205, ZNF213, ZNF213-AS1, AJ003147.1, LINC00921, ENSG00000290183, ZNF263, ZNF174, ZSCAN32, NAA60, ZNF597, ENSG00000263212, SLX4, LOC105371062, UBN1, GLYR1, ENSG00000260338, ENSG00000140650, TMEM186,
NUBP1, ENSG00000289073, CLEC16A, TXNDC11, ZC3H7A, RSL1D1, ENSG00000263307, GSPT1, SNX29, NPIPB2, ERCC4, COQ7, COQ7-DT, LOC124903658, IQCK, KNOP1, ACSM3, REXO5, ERI2, DNAH3, LDAF1, ABCA15P, ENSG00000283421, METTL9, AC005632.3,
UQCRC2, AC092119.2, POLR3E, COG7, LOC124903667, UBFD1, EARS2, PALB2, DCTN5, LCMT1, LCMT1-AS1, ZKSCAN2, ZKSCAN2-DT, NSMCE1, NSMCE1-DT, KATNIP, GTF3C1, CLN3, ENSG00000261832, SH2B1, TUFM, AC133550.3, RABEP2, NFATC2IP, MAZ,
AC009133.4, PAGR1, MVP, ENSG00000238045, SEZ6L2, ASPHD1, KCTD13, ENSG00000247735, TMEM219, HIRIP3, INO80E, ALDOA, AC093512.1, PPP4C, CD2BP2, ENSG00000260219, TBC1D10B, ZNF48, ZNF747, ZNF747-DT, ENSG00000261459, ZNF688, AC002310.2, FBRS, SRCAP,
SRCAP-AS1, PHKG2, ENSG00000280211, ZNF629, MIR762HG, MIR4519, STX4, ZNF668, ZNF646, PRSS36, ARMC5, AC026471.1, RUSF1, RUSF1-DT, AC074050.2, CLUHP3, KRABD5, ZNF267, ORC6, PHKB, ITFG1, ABCC12, LONP2, LOC105371240, ENSG00000260249,
NOD2, ENSG00000261047, LOC107984901, CHD9, AC018553.2, AC092140.1, OGFOD1, NUDT21, MT1E, NUP93, NUP93-DT, HERPUD1, CFAP69P1, ARL2BP, CX3CL1, ADGRG1, LOC388282, USB1, ZNF319, CFAP20, ENSG00000260927, GINS3, AC009118.2, NDRG4, SETD6,
ENSG00000289004, ENSG00000246898, ENSG00000260851, TK2, CKLF, CKLF-CMTM1, PDP2, CIAO2B, CES2, FBXL9P, TMEM208, ATP6V0D1, ATP6V0D1-DT, GFOD2, DPEP2, AC020978.4, PLA2G15, ZFP90, UTP4, CHTF8, DERPC, NIP7, COG8, CYB5B, NFAT5,
MIR1538, NOB1, WWP2, DDX19B, ENSG00000260537, FCSK, IL34, ENSG00000260156, ZNF19, AC010547.2, AP1G1, IST1, DHX38, TXNL4B, PMFBP1, LINC01572, ZFHX3-AS1, ENSG00000279591, ZFHX3, AC116667.1, PSMD7, PSMD7-DT, RFWD3, TMPOP2, WDR59,
ADAT1, KARS1, ENSG00000166848, MON1B, NUDT7, DYNLRB2, ENSG00000259867, CMC2, C16orf46, ENSG00000245059, HSD17B2, TAF1C, MEAK7, GSE1, KLHDC4, AC126696.1, RNF166, APRT, ZNF778, ZNF778-DT, ANKRD11, RPL13, ENSG00000200084, MC1R, TUBB3,
AC092143.2, VPS53, MYO1C, INPP5K, OVCA2, AC090617.10, RAP1GAP2, TRPV3, EMC6, TAX1BP3, ATP2A3, MYBBP1A, ENSG00000230201, PFN1, CAMTA2, AC004771.3, ENSG00000262678, NUP88, RPAIN, DERL2, MIS12, TXNDC17, KIAA0753, LOC122526780, ALOX12P2,
ENSG00000215067, RNASEK, RNASEK-C17orf49, BACC1, SLC16A13, PHF23, ELP5, CTDNEP1, GPS2, TMEM95, TNK1, TMEM102, ZBTB4, ENSG00000181222, TNFSF13, AC016876.3, EIF4A1, ENSG00000264772, CD68, MPDU1, MPDU1-AS1, WRAP53, NAA38, CHD3, AC129492.2,
PER1, MIR4521, BORCS6, CTC1, RNF222, CFAP52, STX8, USP43, AC118755.2, GAS7, ELAC2, COX10, COX10-DT, AC093484.2, AC104024.3, COPS3, DRC3, TOM1L2, FLII, MIEF2, SMCR8, TOP3A, MAPK7, ALDH3A2, SPECC1,
WSB1, PIGS, SPAG5, ENSG00000227543, SUPT6H, SDF2, RPL23A, FAM222B, PHF12, TAOK1, MIR4523, TP53I13, ENSG00000290082, NSRP1, AC104984.2, hsa-mir-423, MIR423, MIR3184, GOSR1, TEFM, AC138207.4, NF1, MIR4733HG, UTP6, ZNF207,
MIR632, CCT6B, ZNF830, SLFN5, AC022916.1, ENSG00000289211, PEX12, RPL23, SNORA21, PLXDC1, RPL19, GRB7, GSDMB, GSDMA, MED24, CASC3, WIPF2, RARA, LOC105371773, CCR7, SMARCE1, AC073508.3, KRT10-AS1, KRT15, EIF1,
ODAD4, NKIRAS2, DNAJC7, DHX58, RAB5C, ENSG00000267261, ENSG00000267658, STAT5A, NAGLU, ENSG00000266929, HSD17B1-AS1, COASY, MLX, PSMC3IP, AC067852.5, VPS25, BECN1, PSME3, MIR6781, PTGES3L-AARSD1, RUNDC1, PTGES3L, RPL27, IFI35, RND2,
BRCA1, NBR2, ENSG00000267595, TMEM106A, LINC00910, ENSG00000288909, DHX8, ETV4, WHSC1L2P, MPP2, TMEM101, LSM12, G6PC3, TMUB2, ASB16-AS1, UBTF, GRN, GPATCH8, CCDC43, ENSG00000279879, DBF4B, GJC1, EFTUD2, DNAAF19, KIF18B,
ENSG00000267334, NMT1, DCAKD, HEXIM1, AC142472.1, ENSG00000233483, ENSG00000267278, GOSR2, ENSG00000261886, ENSG00000262633, ENSG00000262879, TBKBP1, OSBPL7, LRRC46, MRPL10, SCRN2, AC018521.3, SP2, ENSG00000264920, PNPO, ENSG00000234494, ENSG00000289599, SNX11, SNF8, ENSG00000289021
